Compound: trimetrexate
Species: Homo sapiens
Database: DSigDB
Evidence: PubChem bioassay activity

Targets (7):
- BLM (BLM RecQ like helicase): Potency 17.7828 uM
- EHMT2 (euchromatic histone lysine methyltransferase 2): Potency 10.0 uM
- GAPDH (glyceraldehyde-3-phosphate dehydrogenase)
- KMT2A (lysine methyltransferase 2A): Potency 25.1189 uM
- MAPT (microtubule associated protein tau): Potency 19.9526 uM
- MEN1 (menin 1): Potency 25.1189 uM
- VDR (vitamin D receptor): Potency 8.9125 uM; Potency 25.1189 uM
